abnormal otic vesicle development
Mus musculus, Mouse Genome Informatics, Mammalian Phenotype annotations of single-gene genotypes

anomaly in the formation of the simple epithelial sac formed from the otic placode that gives rise to the structures of the inner ear

Identifier: MP:0006030
Synonyms: abnormal acoustic vesicle development; abnormal acoustic vesicle formation; abnormal auditory vesicle development; abnormal auditory vesicle formation; abnormal otic vesicle formation; abnormal otocyst formation
Parent terms: is a abnormal otic vesicle morphology
Child terms with annotated genes: abnormal otic capsule development (1)

Genes whose perturbation gives this phenotype (22):
- Mafb (MAF bZIP transcription factor B): Mafb<kr>/Mafb<kr> PMID:14207033; Mafb<kr>/Mafb<kr> PMID:4758758
- Gata3 (GATA binding protein 3): Gata3<tm1Gsv>/Gata3<tm1Gsv> PMID:11135239; Gata3<tm2Gsv>/Gata3<tm2Gsv> PMID:11135239
- Csnk2a1 (casein kinase 2, alpha 1 polypeptide): Csnk2a1<tm1Dcs>/Csnk2a1<tm1Dcs> PMID:17954558
- Fgf3 (fibroblast growth factor 3): Fgf3<tm1Mrc>/Fgf3<tm1Mrc> PMID:12810586
- Fbln1 (fibulin 1): Fbln1<Gt(XST011)Byg>/Fbln1<Gt(XST011)Byg> PMID:18538758
- Eya1 (EYA transcriptional coactivator and phosphatase 1): Eya1<tm1Rilm>/Eya1<tm1Rilm> PMID:10471511; Eya1<tm1Rilm>/Eya1<tm1Rilm> PMID:16916509
- Gli3 (GLI-Kruppel family member GLI3): Gli3<Xt>/Gli3<Xt> PMID:6049666
- Csk (c-src tyrosine kinase): Csk<tm1Sia>/Csk<tm1Sia> PMID:8513497; Csk<tm2Sia>/Csk<tm2Sia> PMID:8513497
- Rdh10 (retinol dehydrogenase 10 (all-trans)): Rdh10<trex>/Rdh10<trex> PMID:21305688
- Foxc2 (forkhead box C2): Foxc2<tm1Miu>/Foxc2<tm1Miu> PMID:9409679
- Lmx1a (LIM homeobox transcription factor 1 alpha): Lmx1a<mtl>/Lmx1a<mtl> PMID:23226461
- Wt (waltzer-type): Wt/Wt PMID:5814491
- Apaf1 (apoptotic peptidase activating factor 1): Apaf1<tm1Her>/Apaf1<tm1Her> PMID:10656767
- Pax3 (paired box 3): Pax3<Sp>/Pax3<Sp> PMID:5912439
- Grb2 (growth factor receptor bound protein 2): Grb2<tm1Paw>/Grb2<tm2Paw> PMID:11369229
- Shh (sonic hedgehog signaling molecule): Shh<tm1Chg>/Shh<tm1Chg> PMID:12231626
- Vangl2 (VANGL planar cell polarity 2): Vangl2<Lp-m1Jus>/Vangl2<Lp-m1Jus> PMID:11401449
- Hoxa1 (homeobox A1): Hoxa1<tm1Mrc>/Hoxa1<tm1Mrc> PMID:1346922; Hoxa1<tm8.2Mrc>/Hoxa1<tm8.2Mrc> PMID:21784065
- st (shaker-short): st/st
- Fgfr2 (fibroblast growth factor receptor 2): Fgfr2<tm3Dsn>/Fgfr2<tm3Dsn> PMID:11180951
- Chd7 (chromodomain helicase DNA binding protein 7): Chd7<Gt(S20-7E1)Sor>/Chd7<Gt(S20-7E1)Sor> PMID:17334657
- Six1 (sine oculis-related homeobox 1): Six1<tm1Kwk>/Six1<tm1Kwk> PMID:14695375; Six1<Cwe>/Six1<+> PMID:19389353
